GO term: RNA-DNA hybrid ribonuclease activity
Species: Nakaseomyces glabratus CBS 138
Database: Gene Ontology annotations
Description: Catalysis of the endonucleolytic cleavage of RNA in RNA-DNA hybrids to 5'-phosphomonoesters.
Identifier: GO:0004523
Synonyms: calf thymus ribonuclease H activity; ribonuclease H activity; RNase H activity
Parent terms: is a RNA endonuclease activity producing 5'-phosphomonoesters, hydrolytic mechanism
Aspect: molecular function
Evidence codes: IEA electronic annotation

Genes annotated directly (2):
- CAGL0L05874g: enables, IEA
- CAGL0J04246g: enables, IEA
